Gene list: ISOC1
Species: Homo sapiens
Database: Harmonizome dataset Pathway Commons Protein-Protein Interactions
Description: isochorismatase domain containing 1.  (NCBI Entrez Gene Database, 51015)
Link: http://www.ncbi.nlm.nih.gov/gene/51015
Set type: interacting protein
Association: protein-protein associations from low-throughput or high-throughput protein-protein interaction data
Measurement: association by data aggregation

Genes (32):
- ASNS (asparagine synthetase (glutamine-hydrolyzing))
- ATIC (5-aminoimidazole-4-carboxamide ribonucleotide formyltransferase/IMP cyclohydrolase)
- CAPNS1 (calpain small subunit 1)
- CKB (creatine kinase B)
- DFFA (DNA fragmentation factor subunit alpha)
- EIF5 (eukaryotic translation initiation factor 5)
- ELAVL1 (ELAV like RNA binding protein 1)
- ERP44 (endoplasmic reticulum protein 44)
- FERMT2 (FERM domain containing kindlin 2)
- G6PD (glucose-6-phosphate dehydrogenase)
- HNF4A (hepatocyte nuclear factor 4 alpha)
- MCTS1 (MCTS1 re-initiation and release factor)
- MYO1E (myosin IE)
- NRF1 (nuclear respiratory factor 1)
- OGFOD1 (2-oxoglutarate and iron dependent oxygenase domain containing 1)
- PAFAH1B1 (platelet activating factor acetylhydrolase 1b regulatory subunit 1)
- PAK2 (p21 (RAC1) activated kinase 2)
- PDIA4 (protein disulfide isomerase family A member 4)
- PFAS (phosphoribosylformylglycinamidine synthase)
- PLPBP (pyridoxal phosphate binding protein)
- PPP1R2 (protein phosphatase 1 regulatory inhibitor subunit 2)
- PRCP (prolylcarboxypeptidase)
- PTMA (prothymosin alpha)
- STK24 (serine/threonine kinase 24)
- TBCB (tubulin folding cofactor B)
- TUBB4B (tubulin beta 4B class IVb)
- UBC (ubiquitin C)
- UBFD1 (ubiquitin family domain containing 1)
- VCL (vinculin)
- YWHAE (tyrosine 3-monooxygenase/tryptophan 5-monooxygenase activation protein epsilon)
- YWHAH (tyrosine 3-monooxygenase/tryptophan 5-monooxygenase activation protein eta)
- YWHAZ (tyrosine 3-monooxygenase/tryptophan 5-monooxygenase activation protein zeta)
